Organism: Homo sapiens
Source: Enrichr library Panther 2016
Set type: genes taking part in a curated pathway
Resource: http://www.pantherdb.org/pathway/

Genes (9):
ACO2, CS, FH, MDH1, OGDH, PDHA1, PDHA2, SDHC, SUCLG1

Gene list: TCA cycle Homo sapiens P00051
